Relations of Homo sapiens UNC45B in MSigDB transcription factor motif sets, through Pathway Commons

UNC45B has its expression controlled by FOXF2; GATA1; MEF2A; MYC; MYOD1; MYOG; PAX2; PAX4; REPIN1; SRF; TCF3.